# regulation of pharyngeal pumping (GO:0043051)

Organism: Caenorhabditis elegans
Source: WormEnrichr library GO Biological Process AutoRIF Predicted zscore
Set type: genes predicted for the term from their co-expression with genes already linked to it

Genes (200):
aat-5 abts-3 aex-3 aex-6 aexr-3 amt-3 arcp-1 arrd-17 arrd-6 atln-2 bug-1 C03H5.6 C26D10.6 cab-1 cah-2 cah-6 cal-4 camt-1 ccb-1 cdka-1 cest-19 cha-1 cho-1 ckr-2 clh-2
clip-1 cmk-1 cpna-5 daf-37 daf-5 dgk-1 dgk-3 dgk-5 DH11.5 dlk-1 dmsr-1 dmsr-8 dop-1 dop-2 dop-5 drn-1 eat-4 egl-19 egl-2 egl-21 egl-8 exp-2 F10E7.9 F19C6.3 F20D6.8
F21D12.3 F28E10.1 F32B5.7 F54C9.7 F54G2.1 F58H1.7 flp-1 flp-18 flp-9 frm-3 frm-8 frpr-9 gar-1 gar-2 gbb-1 gbb-2 glb-24 glb-25 glc-3 gpa-3 gpa-7 gpcp-1 H01G02.3 H10E21.5 hif-1
ida-1 ilcr-1 inx-1 jip-1 jnk-1 jph-1 K05F1.6 K09E9.4 kcc-2 kcnl-1 kcnl-2 kin-1 kin-2 klp-4 kvs-3 lec-3 lev-10 lgc-39 lgc-46 lgc-56 lim-9 lin-14 lite-1 M03C11.1 madd-4
marc-5 mec-1 mfsd-6 mgl-3 mpz-1 nca-2 ncx-4 nep-11 nep-21 nep-26 nhr-1 nlp-1 nlp-13 nlp-14 nlp-18 nlp-55 nlp-8 npr-2 npr-3 npr-7 nrsn-1 nrx-1 nssp-60 nssp-70 olrn-1
pde-1 pde-3 pde-4 pdf-1 pdfr-1 pghm-1 pitp-1 plc-1 pll-1 prhg-1 ptl-1 qui-1 rab-3 rbf-1 rgs-6 rimb-1 rpy-1 saeg-1 sbt-1 seb-3 shl-1 shw-1 sipa-1 slo-1 slo-2
snt-1 snt-3 snt-4 sol-1 srsy-2 ssr-2 sue-1 sul-2 syd-1 T07F12.4 T12A7.2 T13H5.1 T28D6.5 tag-180 tax-6 tbc-16 tbc-8 tom-1 tpa-1 trk-1 trp-1 trp-2 twk-17 twk-2 tyra-3
ubc-17 unc-1 unc-10 unc-103 unc-104 unc-13 unc-14 unc-18 unc-2 unc-36 unc-41 unc-43 unc-58 unc-7 unc-77 unc-79 unc-80 unc-9 VM106R.1 W05H12.1 xbx-5 Y54G2A.26 ZC581.9 zig-5 ZK265.7
